platelet dense granule organization
Danio rerio, Gene Ontology annotations

A process that is carried out at the cellular level which results in the assembly, arrangement of constituent parts, or disassembly of a platelet dense granule. A platelet dense granule is an electron-dense granule occurring in blood platelets that stores and secretes adenosine nucleotides and serotonin. They contain a highly condensed core consisting of serotonin, histamine, calcium, magnesium, ATP, ADP, pyrophosphate and membrane lysosomal proteins.

Identifier: GO:0060155
Synonyms: platelet dense granule organisation
Parent terms: is a secretory granule organization
Aspect: biological process
Evidence codes: IBA biological aspect of ancestor

Genes annotated directly (1):
- dtnbp1a (dystrobrevin binding protein 1a): involved in, IBA
